Organism: Homo sapiens
Source: HGNC gene groups

Members (6):
TERF1, TINF2, TERF2, TERF2IP, ACD, POT1

Gene group: Shelterin complex
Shelterin (also called telosome ) is a protein complex known to protect telomeres in many eukaryotes from DNA repair mechanisms, as well as regulate telomerase activity. In mammals and other eukaryotes, telomeric DNA consists of double- and single-stranded TTAGGG repeats and a single-stranded, G-rich overhang. Subunits of shelterin bind to these regions and induce the formation of a t-loop, a cap structure that deters DNA-damage-sensing machinery from mistakenly repairing telomeres. The absence of shelterin causes telomere uncapping and thereby activates damage-signaling pathways that may lead to non-homologous end joining (NHEJ), homology directed repair (HDR), senescence, or apoptosis. References: PMID:27233113, PMID:27135879, PMID:25921101.
Identifier: HGNC group 1334
